Organism: Homo sapiens
Source: DSigDB
Evidence: PubChem bioassay activity

Targets (2):
- NFE2L2 (NFE2 like bZIP transcription factor 2): Potency 37.578 uM; Ratio Potency (uM) 54.0951 uM
- ALDH1A1 (aldehyde dehydrogenase 1 family member A1): Potency 25.1189 uM

Compound: 2,4-HEXADIENAL
